Phenotype: inviable (galactose)
Species: Saccharomyces cerevisiae S288C
Database: Saccharomyces Genome Database phenotype annotations
Parent terms: is a inviable

Genes whose perturbation gives this phenotype (1):
- RIO1 (protein kinase RIO1): repressible, classical genetics, galactose induction of the TEV protease causes cleavage and subsequent nuclear depletion of Rio1p PMID:25851096
